# DHX57

Organism: Homo sapiens
Source: Enrichr library huMAP
Set type: proteins that physically interact with the named protein or belong to its complex
Resource: http://proteincomplexes.org/

Genes (19):
TSR1, DDX24, NSA2, MYBBP1A, RPS5, DDX21, EBNA1BP2, RPS17, RPL7L1, DHX30, LYAR, GNL3, ZKSCAN8, NGDN, NOP56, RBM28, PES1, DDX27, NOP16
